Organism: Bos taurus
Source: Gene Ontology annotations
Aspect: biological process
Evidence codes: IEA electronic annotation; ISS sequence or structural similarity

Genes annotated directly (1):
- PLS1 (plastin 1): involved in, ISS; IEA

GO term: vestibular receptor cell stereocilium organization
A process that is carried out at the cellular level which results in the assembly, arrangement of constituent parts, or disassembly of a stereocilium. A stereocilium is an actin-based protrusion from the apical surface of vestibular hair cells.
Identifier: GO:0060121
Synonyms: vestibular hair cell stereocilium organization; vestibular receptor cell stereocilium organisation
Parent terms: is a inner ear receptor cell stereocilium organization; is a neuron projection organization; part of vestibular receptor cell morphogenesis
